carnitine metabolic process
Saccharomyces cerevisiae S288C, Gene Ontology annotations

The chemical reactions and pathways involving carnitine (hydroxy-trimethyl aminobutyric acid), a compound that participates in the transfer of acyl groups across the inner mitochondrial membrane.

Identifier: GO:0009437
Synonyms: carnitine metabolism; vitamin Bt metabolic process; vitamin Bt metabolism
Parent terms: is a amino-acid betaine metabolic process
Child terms with annotated genes: carnitine biosynthetic process (1)
Aspect: biological process
Evidence codes: IBA biological aspect of ancestor; IMP mutant phenotype

Genes annotated directly (3):
- CAT2 (carnitine O-acetyltransferase CAT2): involved in, IMP PMID:11329169; IBA
- YAT1 (carnitine O-acetyltransferase YAT1): involved in, IMP PMID:11329169; IBA
- YAT2 (carnitine O-acetyltransferase YAT2): involved in, IMP PMID:11329169; IBA

Further genes annotated to more specific terms (1):
AIM17
